Organism: Homo sapiens
Source: Enrichr library Rare Diseases AutoRIF ARCHS4 Predictions
Set type: genes associated with a disease
Resource: https://amp.pharm.mssm.edu/geneshot/

Genes (200):
SCAF1, MAFG, SEC61A1, DVL1, ANKRD52, KIF1C, CLUH, HMGXB3, PDXK, ABCC1, P4HB, SZRD1, LMNA, FAM168B, RAD23B, ADIPOR2, SPSB1, OGDH, LAMP1, PRNP, ZDHHC5, SURF4, AKT1S1, ABTB2, KHSRP,
NOMO2, AARS1, PKM, TBC1D9B, CCDC47, INTS1, LRRC59, CENPB, PTPA, TJP2, ATP2A2, ETF1, DUSP5, WI2-1896O14.1, SLC7A1, PRKCSH, ANAPC2, TNPO2, MYBBP1A, CDC42BPB, SDF4, TNFSF9, EIF3B, SLCO4A1, COPG1,
UBR4, RUSF1, ECPAS, CLPTM1, GRINA, NOC2L, PIM3, PTPN23, IRAK1, TICAM1, CALR, TM9SF4, SRXN1, DOT1L, TNS3, UPF1, NCOR2, ATN1, MAFK, INF2, PTPN1, NFE2L1, CIZ1, MSC, NOP9,
EIF4H, EIF4G1, ARHGAP31, VARS1, MYO1E, MFN2, SEC16A, IER3, SRC, HSPA9, BAG6, ILRUN, PES1, HUWE1, SUPT5H, CMTR1, POM121, ARF3, HK1, SCYL1, TMEM63B, PLOD3, LARP1, SLC3A2, ACADVL,
NUCB1, GLUD1, ICAM5, AP1S1, DHX38, ALDOA, CD81, PPIF, BCL2L2, PFKFB3, CLCN7, NFKB2, NACC2, INSIG1, SLC39A7, MYO1C, CHMP4B, MAPKAPK2, TNIP1, SMG5, ERF, RAB7A, PRPF19, GANAB, HDLBP,
XAB2, PLAUR, YARS1, PHRF1, MMP19, SND1, PRRC2A, SLC27A4, SPHK1, TRAF1, PPARD, TPCN1, VAC14, PLEKHM2, OSBP, SEC24C, ZC3H12A, TAOK2, AP3D1, HYOU1, NACC1, NOMO1, CARM1, INPPL1, ELK1,
PRPF8, PYCR1, U2AF2, PCNX3, NEURL4, KDM5C, MAP4, MTSS2, RAB35, ARHGEF2, FLII, MOGS, DHX37, ZC3H7B, SPTBN1, AGPAT3, RP11-343C2.11, PFKP, YKT6, SNX9, GALNT2, EPOP, TRIP10, RANGAP1, CDC37,
COPA, MINK1, PTPN11, SLC4A2, SQSTM1, CTNNA1, SUPT6H, GCN1, ACO2, ARHGEF11, BLTP2, ATXN2L, BSG, PSMD3, INCENP, HIRA, SLC43A3, UBE2Z, CD63, PIEZO1, KLC2, ATP1A1, RPTOR, LONP1, UBAP2L

Gene set: Severe infantile axonal neuropathy
